GO term: cortical microtubule cytoskeleton
Species: Arabidopsis thaliana
Database: Gene Ontology annotations
Description: The portion of the microtubule cytoskeleton that lies just beneath the plasma membrane.
Identifier: GO:0030981
Parent terms: is a cortical cytoskeleton; part of microtubule cytoskeleton
Child terms with annotated genes: cortical microtubule (68)
Aspect: cellular component
Evidence codes: IDA direct assay

Genes annotated directly (3):
- TON1A (tonneau family protein): located in, IDA PMID:22286137
- MOR1 (ARM repeat superfamily protein): located in, IDA PMID:12198497
- TON1B (tonneau 1b (TON1b)): located in, IDA PMID:22286137

Further genes annotated to more specific terms (68):
AT3G51540, AR791, CDC2, NEK5, AT2G40070, CSI1, AT3G14170, AT5G17410, MAP65-1, AT1G27850, CESA6, ZWI, AT1G44120, MAP70-2, AT1G54460, MAP18, WVD2, AT3G23090, KLCR3, EB1B, MAP65-5, KLCR1, WDL1, AT5G01280, AT4G32330,
AT1G77460, AT1G21810, MAP70-1, IQD5, SP1L4, AT3G08670, AT3G09000, PLE, AT5G62240, iqd21, AIR9, AT4G11990, AT2G25480, Nek7, AT4G22860, CKL6, KLCR2, AT3G05270, AT1G70950, NEK6, AT2G35880, RIC1, SP1L5, AT1G50890, AT1G48280,
IQD14, SP1L1, MAP70-3, IQD13, SPC98, AT1G07120, FRA1, AT2G38160, TOR1, AT1G19835, SP1L3, MAP65-2, AT5G07170, AT4G18570, EB1a, SPR1, MAP70-4, SP1L2
